microRNA set: Slc12a4
Species: Mus musculus
Database: miEAA, miRTarBase mature

microRNAs (1):
mmu-miR-136-5p
